Hypoglossal nucleus
Mus musculus, Enrichr library Allen Brain Atlas

Set type: genes expressed above or below the brain average in a brain structure
Resource: http://www.brain-map.org/

Up-regulated or higher (301):
Tmco1 Ankrd55 Itga11 Elf4 Gal Ccdc13 Pus7 Echs1 Atp9b Gns Znrd2 Hoxa2 Tmem43 Tubb1 Usp5 Nucb1 Oxa1l Scrib Pros1 Odad2 Cst11 Ano10 Ptpn18 Parg Morc3
Ptafr Odad4 Pcsk4 Atg5 Snx22 Crat Fdft1 Ier3ip1 TTC30A Zfp786 Scn9a TAS2R4 Snx6 Taar9 Ttll8 Ankrd35 Slc5a7 Hadha Lrrc8c Cradd Vdr Rrm1 Itga3 Fam234a Slc44a2
Layn Rhag Adamts6 Lrsam1 Itpr3 Eno4 Ppil1 Gpr171 Spint4 Abcc2 Sema4f Cops3 Cxcl3 Bean1 Mrpl19 A4galt Gabra6 Isoc1 Stk32a Psen1 Msn Zbtb8os Atic Cnr2 Cop1
LOC101929469 Tmem87b Dnajb7 Pdgfd Hs1bp3 Dffa Cep120 Pafah1b3 Sox9 C16ORF13 Frs3 Faim Gjd4 Abca7 Ubxn7 Lfng Capn1 Pacrg M6pr Rab9 Clasp1 Trappc4 Gfra3 Mab21l2 Ano6
Ebf2 Slc10a4 Bcam Rerg Sec24a Susd2 Rbms3 Uts2 Slc38a12 Wif1 Septin1 Atp1b4 Pirt Nol3 Xcl1 Ift46 Pknox1 Pip4p2 Fgfr4 Slc22a13 Hoxb4 Prune2 Sec61g Endog Gpx1
P2ry14 KIAA1377 Trim16 Mgam C9ORF89 Exoc5 Ppp1r3f Rtl5 Vpreb3 Kctd10 C19ORF44 Impdh1 Mpz Slc26a1 Slc38a4 Mc4r Trmt112 Nfatc2ip Trappc1 Lrrc14 Abt1 SERPINA3 Cda Rpp14 Wdr45
Utp3 Slc18a3 Prph Acly Lrriq4 Ppip5k2 Tspyl5 Klhl24 Nudt12 Hars2 Cnga4 Slc5a1 Calcb Lgals1 H1f8 Mtor Myom2 C5ar1 Ttll6 C9ORF117 Mier3 C2cd2 Sack1h Clybl Wt1
Mmp27 Panx1 Fgf13 Pde7a Nhs Sack1e Snx32 Ppef1 Fgf20 Kcnj14 Itgb1 Lmf1 Cenpp Phox2b Vsx2 Fggy Dnajc25 Ech1 Hes1 Unc93a Anxa2 Lmx1a Adam19 Tagln2 Prpf3
Adamts10 Acadl Nsdhl Hspb1 Slc25a17 Amn1 Cpt1a Cyp51 Pgf Csnk1d Anxa5 Cyb5r1 Idua Catsper3 Drc10 Alx1 Tmem39a Lgals8 Edil3 Skp2 Ubxn10 Avl9 Klhl15 Vit Esyt1
Adgrf1 Rpl12 Mrpl35 Micos10 Dnai3 Tssc4 C1ORF53 Metap1 Brdt Exog Mrpl54 Snrpd2 SLCO6A1 Parvb S1pr3 Med8 Vps18 Sgo2a Gga2 Adamtsl2 Antkmt Ubr4 Gatad1 Ptpn7 Uros
Sync Npc1l1 Mtbp Ubfd1 P2rx6 Krt32 Ncoa4 S100a10 Mcam Oat Gpr62 Asb2 Zfp639 NAT6 Stk38l Agtr2 Sema3d Ethe1 Kcna5 Tshz2 Leprot Runx1 Mmut Dgkq Kif3a
Slc35f2 Hspb8 Catsper2 Zfp516 Bmper Idh1 Lcmt2 Ufd1 Chodl Hlx Mgat4a Lrrc34 Cep290 Map2k3 Stard13 Baz2b Utp15 Gyg1 C17ORF62 Vrtn Cnmd Cdkn2b Mak Clcn5 Cast
Anxa4

Down-regulated or lower (300):
Aadac, Aadat, Abra, Acp2, Acsm5, Actl9, Aebp2, Agbl5, Agpat1, Agxt, Ahsa1, AIM1, Airim, Alas1, Aldh3a2, Alg8, Alkbh7, Ang, Anpep, Anxa13, Apip, Apoa2, Apoc4, Apof, Araf,
Arhgap24, Arhgap45, Asb17, Atf7ip, Atf7ip2, Azgp1, B9d2, Bet1l, Bhlha15, Bloc1s3, Bmp15, Bpifb4, Brix1, Brox, Bsnd, Bspry, C10ORF32, C10ORF82, C11ORF24, C11ORF54, C14ORF105, C17ORF53, C19ORF45, C1qtnf2, C1rl,
C5ORF30, C9ORF135, Calhm2, Cav3, Ccdc148, Ccdc158, Ccdc9, Ccnl2, Cd40, Cd7, Cd86, Cdx1, CES3, Chaf1a, Chd1l, Cirbp, Clcnkb, Cog2, Copb1, Cox7a1, Cpt1b, Cpxm2, Crip3, Cwc27, Cxcl17,
Cpn1, Dcakd, Dgat2, Dmbt1, Dnaaf4, Dnase1, Dolk, Dppa5a, Dpyd, Dtx2, Ebp, Echdc1, Efhb, Eif2ak1, Eif2b2, Eif3m, Eif4ebp2, Emp3, Enam, Eng, Enpp3, Epha5, Fam167b, Fam20b, Fam32a,
Fancb, Fancd2, Fblim1, Fbxl20, Fbxl8, Fbxo30, Fbxo32, Fbxo43, Fcamr, Fcrla, Fgb, Fgg, Fiz1, Fkbp14, Flcn, Fmo2, Ftsj1, FUT10, Gatd1, Gga1, Gpr3, Gpr39, Grxcr1, Gulp1, Hgfac,
HLA-A, Hoxb1, Hrh4, Hyal1, Icam2, Ido2, Igsf9, Ikbip, Il23a, Il23r, Il24, Il31ra, Inpp5d, Ip6k3, Isca1, Isl2, Kbtbd4, Kcnd3, Kcnk10, Kcnk5, Kctd13, KIAA1324, Klhdc4, Kras, Krt13,
Larp4b, Lect2, Lenep, Lmbr1, Lmcd1, Lnx2, Lrguk, Lsm1, Ltb4r1, Lyl1, Lyplal1, Lyrm2, Map3k15, Matn4, Mboat2, Mccc2, Mdfi, Med13l, Med27, Megf6, Mettl25b, Mfap2, Mical2, Mlycd, Mmp13,
Mmp20, Morc1, Mprip, Mpv17l2, Mrpl36, Mrps16, Myl6b, Mynn, Nags, Nck1, Nedd4l, Nhlh2, Nipal2, Noc4l, Nono, Nup37, Nup42, Nxt1, Olr1, Or1b1, Or1n2, Osm, Otos, Padi6, Pank1,
Pcnx1, Pdc, Pdlim4, Pex3, Pirb, Plcl2, Plec, Plekhf1, Plscr1, Pogk, Poglut2, Polr1g, Polr2d, Prrt4, Psmb8, Ptges3l, Ptprn2, Rab17, Rad51ap1, Rad9b, Rbm12, Rbp3, Rcn3, Rfc4, Rhou,
Riok2, Zfp36, Rnf180, Rrh, Rsph14, Sds, Scly, Sdhaf4, Sectm1b, Serpina6, Serpinb11, Sfxn2, Sh3bp2, Sirpb1a, Sirt7, Slc39a8, Slc3a1, Slc4a1ap, Smpd2, Smtnl1, Snrnp70, Sorcs2, Spata1, Spin4, Srrt,
Ssr3, St6galnac1, Stambp, Sys1, Tagap, TAS2R14, Tbc1d10a, Tcap, Tdrd3, Tecpr1, Tert, Tex101, Tex13a, Tex13b, Tgm4, Tlcd4, Tmem116, Tmem71, Tnfrsf13c, Tox3, TPD52L3, Trim55, Trim60, Trit1, Tuft1,
U2af2, Ube2i, Upb1, Vsig4, Vwde, Wdr37, Wipi1, Xrcc4, Xrcc6, Yipf4, Yipf5, Zc3h10, Zc3h18, Zcchc9, Zdhhc4, Zfp143, Zfp28, Zfp46, Zfp518b, Zkscan17, ZNF14, ZNF169, ZNF658, Zswim1, Zswim5
